H-EMC-SS
Homo sapiens, Harmonizome dataset Sanger Dependency Map Cancer Cell Line Proteomics

cell line derived from Chondrosarcoma Tumour (Cell Model Passports, SIDM00535)

Link: https://cellmodelpassports.sanger.ac.uk/passports/SIDM00535
Set type: cell line
Association: gene-cell line associations by differential expression of genes across cell lines
Measurement: protein expression by mass spectrometry

Higher abundance (99):
- ERLEC1 (endoplasmic reticulum lectin 1)
- SYNE1 (spectrin repeat containing nuclear envelope protein 1)
- FBN2 (fibrillin 2)
- MFF (mitochondrial fission factor)
- DUS3L (dihydrouridine synthase 3 like)
- LAMTOR5 (late endosomal/lysosomal adaptor, MAPK and MTOR activator 5)
- TELO2 (telomere maintenance 2)
- MPHOSPH8 (M-phase phosphoprotein 8)
- NAGA (alpha-N-acetylgalactosaminidase)
- GPC6 (glypican 6)
- BAZ1A (bromodomain adjacent to zinc finger domain 1A)
- LOC105371212
- CLMN (calmin)
- SLC4A7 (solute carrier family 4 member 7)
- DHX38 (DEAH-box helicase 38)
- NUP98 (nucleoporin 98 and 96 precursor)
- GATAD1 (GATA zinc finger domain containing 1)
- BCL2L13 (BCL2 like 13)
- HNRNPDL (heterogeneous nuclear ribonucleoprotein D like)
- ALDH6A1 (aldehyde dehydrogenase 6 family member A1)
- CSTB (cystatin B)
- NT5C3A (5'-nucleotidase, cytosolic IIIA)
- AHCTF1 (AT-hook containing transcription factor 1)
- CENPC (centromere protein C)
- LEMD3 (LEM domain containing 3)
- TTYH3 (tweety family member 3)
- CDC40 (cell division cycle 40)
- ERP29 (endoplasmic reticulum protein 29)
- HADHA (hydroxyacyl-CoA dehydrogenase trifunctional multienzyme complex subunit alpha)
- RAPGEF4 (Rap guanine nucleotide exchange factor 4)
- PTPRB (protein tyrosine phosphatase receptor type B)
- INA (internexin neuronal intermediate filament protein alpha)
- IGF2R (insulin like growth factor 2 receptor)
- ATXN7L3B (ataxin 7 like 3B)
- TTC22 (tetratricopeptide repeat domain 22)
- ALDH7A1 (aldehyde dehydrogenase 7 family member A1)
- HNRNPA1 (heterogeneous nuclear ribonucleoprotein A1)
- LOC105375357
- P3H3 (prolyl 3-hydroxylase 3)
- TFPI (tissue factor pathway inhibitor)
- APP (amyloid beta precursor protein)
- RDH10 (retinol dehydrogenase 10)
- PTK7 (protein tyrosine kinase 7 (inactive))
- LAMTOR1 (late endosomal/lysosomal adaptor, MAPK and MTOR activator 1)
- IL13RA1 (interleukin 13 receptor subunit alpha 1)
- PLD2 (phospholipase D2)
- ITIH3 (inter-alpha-trypsin inhibitor heavy chain 3)
- TP53BP1 (tumor protein p53 binding protein 1)
- HP1BP3 (heterochromatin protein 1 binding protein 3)
- SLC38A2 (solute carrier family 38 member 2)
- GPRC5B (G protein-coupled receptor class C group 5 member B)
- KREMEN2 (kringle containing transmembrane protein 2)
- DNAJB14 (DnaJ heat shock protein family (Hsp40) member B14)
- EIF2D (eukaryotic translation initiation factor 2D)
- ZNF326 (zinc finger protein 326)
- ARHGAP35 (Rho GTPase activating protein 35)
- ALDH5A1 (aldehyde dehydrogenase 5 family member A1)
- EPHA5 (EPH receptor A5)
- TPR (translocated promoter region, nuclear basket protein)
- TRIO (trio Rho guanine nucleotide exchange factor)
- GCAT (glycine C-acetyltransferase)
- PRIM2 (DNA primase subunit 2)
- DPYSL4 (dihydropyrimidinase like 4)
- CCDC126 (coiled-coil domain containing 126)
- NME4 (NME/NM23 nucleoside diphosphate kinase 4)
- GCSH (glycine cleavage system protein H)
- PTPRS (protein tyrosine phosphatase receptor type S)
- OXR1 (oxidation resistance 1)
- SLC12A9 (solute carrier family 12 member 9)
- TIMP1 (TIMP metallopeptidase inhibitor 1)
- HMG20A (high mobility group 20A)
- AGFG1 (ArfGAP with FG repeats 1)
- JCAD (junctional cadherin 5 associated)
- FGFR1 (fibroblast growth factor receptor 1)
- NPC2 (NPC intracellular cholesterol transporter 2)
- MCU (mitochondrial calcium uniporter)
- HHIP (hedgehog interacting protein)
- A2M (alpha-2-macroglobulin)
- MAN2A1 (mannosidase alpha class 2A member 1)
- GLG1 (golgi glycoprotein 1)
- LRP10 (LDL receptor related protein 10)
- SLC9A6 (solute carrier family 9 member A6)
- NUP133 (nucleoporin 133)
- YLPM1 (YLP motif containing 1)
- EPHB4 (EPH receptor B4)
- SLC17A5 (solute carrier family 17 member 5)
- HADHB (hydroxyacyl-CoA dehydrogenase trifunctional multienzyme complex subunit beta)
- AKAP12 (A-kinase anchoring protein 12)
- CPD (carboxypeptidase D)
- LMNB2 (lamin B2)
- UBIAD1 (UbiA prenyltransferase domain containing 1)
- DAB2 (DAB adaptor protein 2)
- B3GAT3 (beta-1,3-glucuronyltransferase 3)
- FHL1 (four and a half LIM domains 1)
- WDR70 (WD repeat domain 70)
- CXCL11 (C-X-C motif chemokine ligand 11)
- H6PD (hexose-6-phosphate dehydrogenase/glucose 1-dehydrogenase)
- HMGN2 (high mobility group nucleosomal binding domain 2)
- FUT8 (fucosyltransferase 8)

Lower abundance (98):
- EEF1G (eukaryotic translation elongation factor 1 gamma)
- SH3KBP1 (SH3 domain containing kinase binding protein 1)
- CFAP70 (cilia and flagella associated protein 70)
- NR2C2AP (nuclear receptor 2C2 associated protein)
- CDCA3 (cell division cycle associated 3)
- LIN7C (lin-7 cell polarity scaffold C)
- PALS1 (protein associated with LIN7 1, MAGUK p55 family member)
- LDHA (lactate dehydrogenase A)
- UBE2H (ubiquitin conjugating enzyme E2 H)
- EIF2S3 (eukaryotic translation initiation factor 2 subunit gamma)
- PRTFDC1 (phosphoribosyl transferase domain containing 1)
- MTMR12 (myotubularin related protein 12)
- RPL6 (ribosomal protein L6)
- EIF3H (eukaryotic translation initiation factor 3 subunit H)
- ARID1A (AT-rich interaction domain 1A)
- MKKS (MKKS centrosomal shuttling protein)
- SMARCD2 (SWI/SNF related BAF chromatin remodeling complex subunit D2)
- MYO19 (myosin XIX)
- AIMP2 (aminoacyl tRNA synthetase complex interacting multifunctional protein 2)
- SH3BP4 (SH3 domain binding protein 4)
- ICAM3 (intercellular adhesion molecule 3)
- CTNNA1 (catenin alpha 1)
- TLE3 (TLE family member 3, transcriptional corepressor)
- CKAP2 (cytoskeleton associated protein 2)
- GNL1 (G protein nucleolar 1)
- IL6ST (interleukin 6 cytokine family signal transducer)
- AIMP1 (aminoacyl tRNA synthetase complex interacting multifunctional protein 1)
- PRKACA (protein kinase cAMP-activated catalytic subunit alpha)
- PPP2R5E (protein phosphatase 2 regulatory subunit B'epsilon)
- CD2AP (CD2 associated protein)
- LOC105376559
- LYSMD2 (LysM domain containing 2)
- TTTY16 (testis expressed transcript, Y-linked 16)
- PPP4R1 (protein phosphatase 4 regulatory subunit 1)
- LOC100129924
- MAP3K20 (mitogen-activated protein kinase kinase kinase 20)
- KCP (kielin cysteine rich BMP regulator)
- SAP30BP (SAP30 binding protein)
- COTL1 (coactosin like F-actin binding protein 1)
- BICD2 (BICD cargo adaptor 2)
- SEC24C (SEC24 homolog C, COPII component)
- ACTBL2 (actin beta like 2)
- DOCK2 (dedicator of cytokinesis 2)
- HBS1L (HBS1 like translational GTPase)
- DPF2 (double PHD fingers 2)
- CCAR1 (cell division cycle and apoptosis regulator 1)
- CKAP5 (cytoskeleton associated protein 5)
- TRMT1 (tRNA methyltransferase 1)
- CEP104 (centrosomal protein 104)
- HMGN3-AS1 (HMGN3 antisense RNA 1)
- OPTN (optineurin)
- EEF1E1 (eukaryotic translation elongation factor 1 epsilon 1)
- BOD1L1 (biorientation of chromosomes in cell division 1 like 1)
- DHX34 (DExH-box helicase 34)
- PHC2 (polyhomeotic homolog 2)
- ACTR2 (actin related protein 2)
- CYP24A1 (cytochrome P450 family 24 subfamily A member 1)
- MRPS6 (mitochondrial ribosomal protein S6)
- LUZP1 (leucine zipper protein 1)
- FXR1 (FMR1 autosomal homolog 1)
- SDE2 (spliceosome associated SDE2)
- PRKRIP1 (PRKR interacting protein 1)
- TMEM65 (transmembrane protein 65)
- ANXA2 (annexin A2)
- MSK32
- MVB12A (multivesicular body subunit 12A)
- VPS52 (VPS52 subunit of GARP complex)
- GSE1 (Gse1 coiled-coil protein)
- LOC105371474
- ACTR8 (actin related protein 8)
- PUF60 (poly(U) binding splicing factor 60)
- BZW2 (basic leucine zipper and W2 domains 2)
- INPP5F (inositol polyphosphate-5-phosphatase F)
- DLGAP5 (DLG associated protein 5)
- EHD2 (EH domain containing 2)
- PGP (phosphoglycolate phosphatase)
- INTS6 (integrator complex subunit 6)
- SMYD5 (SMYD family member 5)
- UTP23 (UTP23 small subunit processome component)
- RPL27 (ribosomal protein L27)
- CDK12 (cyclin dependent kinase 12)
- FCHO2 (FCH and mu domain containing endocytic adaptor 2)
- METTL15 (methyltransferase 15, mitochondrial 12S rRNA N4-cytidine)
- AP3M1 (adaptor related protein complex 3 subunit mu 1)
- GNAS (GNAS complex locus)
- CDC50A (cell division cycle 50 P4-ATPase accessory subunit A)
- VARS1 (valyl-tRNA synthetase 1)
- CARD8 (caspase recruitment domain family member 8)
- CD58 (CD58 molecule)
- SMARCC2 (SWI/SNF related BAF chromatin remodeling complex subunit C2)
- RNASEH2A (ribonuclease H2 subunit A)
- CFAP20 (cilia and flagella associated protein 20)
- NSUN2 (NOP2/Sun RNA methyltransferase 2)
- FLII (FLII actin remodeling protein)
- CC2D1B (coiled-coil and C2 domain containing 1B)
- RPL7A (ribosomal protein L7a)
- RAB28P1 (RAB28, member RAS oncogene family pseudogene 1)
- LRSAM1 (leucine rich repeat and sterile alpha motif containing 1)
